# Basal transcription factors

Organism: Homo sapiens
Source: miEAA, miRPathDB KEGG mature

microRNAs (1):
hsa-miR-5697
